Gene set: MP_ABNORMAL_GASTROINTESTINAL_MOTILITY
Species: Mus musculus
Database: MSigDB 2026.2.Mm, Mammalian Phenotype Ontology
Description: anomaly in the propulsive movements of the digestive system, resulting in the transit of the contents along the gastrointestinal tract
Exact source: MP:0011082

Members (52):
Nrtn, Kit, Nkx2-3, Ret, Vipr1, Dlx2, Psap, Prkg1, Slc18a2, Slc4a4, Slc12a2, Ffar3, Npr2, Sall1, Gfra1, Actg2, Lmna, Cckbr, Kif26a, Aebp2, Ednrb, Stk11, Slc6a4, Clmp, Drd2,
Gucy1b1, Mir10b, Myh11, Spry2, Gdnf, Smtn, Ntsr1, Slit3, Smad3, Gpr39, Cftr, Rbks, Nos1, Chd8, Hecw2, Hoxa13, Irag1, Lmod1, Apc, P2ry14, Adgrg7, Gfra2, Cckar, Agr2, Rfx6,
Hmox2, Oprm1
